# miR-126-3p.1

Organism: Mus musculus
Source: TargetScan Mouse
Method: predicted from conserved seed matches in 3' UTRs; 8mer sites are usually the strongest, then 7mer-m8 and 7mer-A1

Predicted targets whose best site is 7mer-1a (17):
- Adam9 (ADAM metallopeptidase domain 9)
- Ark2c (arkadia (RNF111) C-terminal like ring finger ubiquitin ligase 2C)
- Camsap1 (calmodulin regulated spectrin-associated protein 1)
- Crk (Crk proto-oncogene, adaptor protein)
- Dip2c (disco interacting protein 2 homolog C)
- Efhd2 (EF hand domain containing 2)
- Fbxo33 (F-box protein 33)
- Gna13 (guanine nucleotide binding protein, alpha 13)
- Golph3 (golgi phosphoprotein 3)
- Irs1 (insulin receptor substrate 1)
- Itga6 (integrin alpha 6)
- Lnpk (lunapark, ER junction formation factor)
- Pcdh7 (protocadherin 7)
- Slc7a5 (solute carrier family 7 (cationic amino acid transporter, y+ system), member 5)
- Spred1 (sprouty protein with EVH-1 domain 1, related sequence)
- Tsc1 (TSC complex subunit 1)
- Zfp219 (zinc finger protein 219)

Predicted targets whose best site is 8mer (1):
- Ptpn9 (protein tyrosine phosphatase, non-receptor type 9)
